# Myo-inositol 1-phosphate

Organism: Homo sapiens
Source: Harmonizome dataset HMDB Metabolites of Enzymes
Set type: metabolite
Association: protein-metabolite associations by manual literature curation
Measurement: association by literature curation

Genes (7):
- ANXA3 (annexin A3)
- BPNT2 (3'(2'), 5'-bisphosphate nucleotidase 2)
- IMPA1 (inositol monophosphatase 1)
- IMPA2 (inositol monophosphatase 2)
- INPP4A (inositol polyphosphate-4-phosphatase type I A)
- INPP4B (inositol polyphosphate-4-phosphatase type II B)
- ISYNA1 (inositol-3-phosphate synthase 1)

Link: http://www.hmdb.ca/metabolites/HMDB00213
